intestinal epithelial cell migration
Mus musculus, Gene Ontology annotations

The orderly movement of an intestinal epithelial cell from one site to another, often during the development of a multicellular organism.

Identifier: GO:0061582
Parent terms: is a epithelial cell migration
Child terms with annotated genes: colon epithelial cell migration (1)
Aspect: biological process
Evidence codes: IMP mutant phenotype; ISO sequence orthology

Genes annotated directly (2):
- Tmigd1 (transmembrane and immunoglobulin domain containing 1): acts upstream of or within, ISO PMID:33129760
- Ptpn11 (protein tyrosine phosphatase, non-receptor type 11): acts upstream of or within, IMP PMID:24675817

Further genes annotated to more specific terms (1):
Arsb
